Organism: Homo sapiens
Source: Harmonizome dataset TargetScan Predicted Nonconserved microRNA Targets
Set type: microRNA
Association: target gene-microRNA associations predicted using nonconserved miRNA seed sequences
Measurement: association by computational motif search

Genes (192):
ZFAND5, ATR, PDCD2, C8orf34, CCNJ, CDC73, CLEC12B, CHN1, ANKRD45, STRBP, PPFIA2, SERTAD4, CYP7A1, SLC6A15, RGPD6, ZNF432, RERGL, SLC26A7, RGPD4, TTI2, NUP160, RGPD5, ITPR1, HEPACAM2, GCC2,
OSBPL11, RGPD8, TMPRSS11A, VPS13D, RNF180, XAF1, SP100, THOC2, ZNF626, AUNIP, RGPD3, PLA2G12A, PPHLN1, CFAP97, PSME3IP1, CADM2, DIAPH2, H3-5, DGKI, KCTD18, DNM1L, MCOLN3, SH3D19, B3GNT5, RRM2,
RELN, ZNF594, CCDC146, PAQR5, HOXD10, LHFPL6, COPS2, HARS1, PABIR3, EIF2AK2, UTY, PIGS, MMRN2, SLC9D1, RRAS2, RCN1, CFAP57, LOC389831, PARVB, MAP10, CRYBG1, C2CD4A, ARHGEF38, TIAM1, LDLRAD4,
C1GALT1C1, KLHL36, RAB3IP, CIBAR2, RAB27A, RIMS3, SEC22C, MAP3K7CL, MPP4, CBLN2, OR13A1, CHRM5, NODAL, USP24, RFC3, SEPTIN6, CEP85, WWTR1, SAA2, SMC3, CNGA3, SLCO1A2, GRSF1, CD109, LEPROT,
ZNF234, IPMK, GTF2A2, TMEM179B, MBD4, ZNF273, LRRN3, CCR5, NAIP, PARVA, NPR3, USP5, FLRT1, ITM2A, KLHL3, UGT8, HVCN1, GPAM, ATP5PF, ZDHHC7, MBNL2, FLVCR1, LRIF1, BTBD10, ROPN1B,
FAM169BP, KYAT3, AP3S1, KLHL8, PAPOLB, KDM5A, MAP3K1, FAM228A, MTMR9, GLIPR1, SRI, HSPA13, PLAC8, SRSF10, TCEANC, AMIGO1, BRINP1, ANKRD34C, RPP14, CCDC85A, PITX2, SHCBP1, EML6, FAM47B, VCPIP1,
ZNF514, TWSG1, COL9A3, COX11, MAN1A1, GARIN3, C16orf46, TMEM47, TEX55, TCAF1, PCGF6, SYNE2, ZFR, MYO16, BID, SHE, MCMDC2, UBE4A, TXNL4B, SEC23IP, ZFTA, ZBTB47, KDM3B, CAMK2D, MFAP5,
ANKIB1, GIMAP8, AKR7L, LRRC8D, ZDHHC3, MORC4, PSMD5, APRG1, LYRM4, ASPM, KLHL13, TCP11L2, HSPA1B, RPP30, EXOC4, RSL24D1, HMGA2

Set: hsa-miR-3613-5p
Link: http://www.targetscan.org/cgi-bin/targetscan/vert_70/targetscan.cgi?mirg=hsa-miR-3613-5p
